Organism: Sus scrofa
Source: Gene Ontology annotations
Aspect: biological process
Evidence codes: IBA biological aspect of ancestor

Genes annotated directly (2):
- LMNA (lamin A/C): involved in, IBA
- LMNB1 (lamin B1): involved in, IBA

Further genes annotated to more specific terms (2):
- NUP155 (nucleoporin 155)
- TMEM147 (transmembrane protein 147)

GO term: protein localization to nuclear envelope
A process in which a protein is transported to, or maintained at, a location within a nuclear envelope.
Identifier: GO:0090435
Synonyms: protein localization in nuclear envelope
Parent terms: is a protein localization to nucleus
Child terms with annotated genes: protein localization to nuclear inner membrane (2)
